B cell differentiation
Homo sapiens, miEAA, TAM Function precursor

microRNAs (7):
- hsa-mir-212
- hsa-mir-134
- hsa-mir-369
- hsa-mir-628
- hsa-mir-548d-2
- hsa-mir-132
- hsa-mir-548d-1
